Organism: Homo sapiens
Source: Harmonizome dataset GO Biological Process Annotations 2015
Set type: biological process

Genes (344):
WFDC13, BCL2L10, CDKN2D, PRDX5, WFIKKN1, SERPINB5, RAG1, MTCH1, PERP, BOK, CYCS, SPP2, AIFM1, TRAF2, NLRC4, PDCD2, VTN, ARL6IP5, ACER2, SRC, NLRP3, SPINK4, SPINT2, PSMF1, NODAL,
TNFSF15, CPAMD8, CCN2, HERPUD1, MAPK9, COL7A1, SERPINB9, FADD, TFPI2, SPINK13, FNIP1, NLRP12, VCP, CARD17P, TNFRSF10B, RAF1, FETUB, SERPINA7, FAS, WFDC2, SERPINB1, COL4A3, APAF1, WFDC1, SPINK9,
JAK2, NDUFA13, TIMP2, ALOX12, PSME3, NRDC, ITIH4, WNT9A, FASLG, SERPINA12, GPX1, IL24, CRADD, HIP1, SERPINB8, RECK, TPD52L1, AVP, S100A8, COA8, ARRB1, BST2, CARD16, PCID2, SORL1,
CASP8AP2, PDCD6, FABP1, LEF1, SERPINA10, MICAL1, DELE1, OPRPN, DPEP1, IL6, SFN, SERPINH1, CST6, BIRC6, PSME1, PIDD1, CSTL1, NOL3, HMGB1, CCN1, CRIM1, SERPINA3, TBC1D10A, MAP3K5, HMSD,
IFI27, PROS1, SPINK1, BAK1, BCL2L11, CYFIP2, FIS1, GPI, CST8, AMBP, ACVR1C, CIDEB, APLP2, SENP1, CCK, SERPINA5, TNF, TFAP2B, TRADD, HSPE1, ITIH3, CASP14, SLPI, DIABLO, BAX,
BIRC3, PPARG, ANOS1, IFT57, COL6A3, SERPINI2, SPINT1, LXN, EIF2AK3, CSTB, FAM162A, CST1, CST9, RACK1, CST4, CD44, F2R, MDM2, S100A9, ANP32B, CASP8, XDH, SERPINA11, COL28A1, SERPINF2,
CDKN1B, GPER1, BCL2L13, SERPINA1, CST5, WNT3A, MAP2K5, RFFL, EGLN3, MMP9, LCN1, BIRC2, NGFR, INTS1, ITIH1, SOX2, BCL10, NLRP1, USP14, PML, PCSK1N, SERPINB7, ITIH6, TFPI, AHSG,
APP, HSPD1, RPS6KA3, LCK, MT3, SERPINB12, UCHL5, SERPINA4, MYC, THBS1, BID, PAK2, AIM2, CD27, HRG, TIMP4, PRDX3, SPOCK1, XIAP, CASP10, NLE1, CD109, SERPINB3, P2RX1, CARD18,
BIRC7, BCL2L12, TNFAIP8, BEX3, PEBP1, CSTA, F3, SPINK6, CST2, SPINK5, KLF4, WFIKKN2, WFDC10A, MEFV, CASP2, PRELID1, CAST, BCAP31, CST11, PPM1F, SERPINE1, SERPINB6, RENBP, TIMP1, TNFSF14,
ARRB2, SMAD3, AQP1, TNFRSF10A, EPHA7, NEK5, PI3, IFI16, MEN1, CARD8, CASP9, WFDC8, AKIRIN2, MGMT, PICALM, RIPK1, ASPH, PMAIP1, DLC1, CSNK2A1, C5, SERPINB2, SERPINB4, NGF, AGT,
VIL1, NLRP2, SERPINA6, SPINK2, FOXL2, BIRC5, WFDC3, SPOCK3, USP47, CASP3, MRTFA, GSN, KNG1, SIAH2, PDCD5, ROBO1, AKT1, VEGFA, LAMTOR5, C3, SNCA, IFI6, RNF34, SPINK7, PLAUR,
SERPINB10, NOD1, TRIAP1, CRB2, CTSH, POR, DAP, SERPINA9, CRYAB, PARK7, CST7, WFDC12, TIMP3, SPINK8, WFDC5, SOX7, HTRA2, ADRM1, SPINK14, RPS27L, SPINT3, DHCR24, CST9L, PAX2, SERPINC1,
SERPING1, TP63, CFLAR, DDX3X, CASP7, SERPIND1, TFAP4, SERPINF1, CDH1, DAPK1, SPINT4, SERPINE2, MUL1, GAS6, SERPINB13, PAPLN, SFRP2, SERPINE3, REST, PSMD14, ITIH2, PTTG1, FURIN, UACA, CASP1,
HGF, NAIP, YWHAE, TNFSF10, BAD, DNAJB6, BIRC8, IGBP1, SERPINI1, PYCARD, SH3RF1, CST3, RPS6KA1, SERPINB11, A2M, SIRT1, NKX3-1, CR1, ITIH5

Gene list: regulation of endopeptidase activity
Any process that modulates the frequency, rate or extent of endopeptidase activity, the endohydrolysis of peptide bonds within proteins. (Gene Ontology, GO_0052548)
Link: http://amigo.geneontology.org/amigo/term/GO:0052548
